PMC3012148__F2
Homo sapiens, Harmonizome dataset PFOCR Pathway Figure Associations 2024

Biosynthetic pathway of sphingolipids that mediate expressions of genes associated with cellular processes in cancer (Pathway Figure Optical Character Recognition, )

Study: PMC3012148
Link: https://pfocr.wikipathways.org/figures/PMC3012148__F2.html
Set type: pathway
Association: protein-pathway associations extracted from figures in published literature
Measurement: association by literature curation

Genes (16):
BAX BID CCND1 CDK4 CERK CS EGFR FGF4 GFAP LEFTY1 MMP1 MYC PTEN STIM1 TXNIP ZNF580
